Set: Mouse 171 L2/3 IT CTX
Species: Mus musculus
Database: Enrichr library Allen Brain Atlas 10x scRNA 2021
Set type: marker genes of a cell type
Resource: https://portal.brain-map.org/

Up-regulated or higher (22):
Hap1, Bc1, C2cd2l, Cul9, Cyld, Fndc9, GM26518, GM26904, Gm28050, Gm44511, Gm45435, Gm48678, Lcorl, Mapk3, Mettl15, mt-Atp8, Pabpc1, Pitpnm2, Rfx3, Safb, Tsc1, Vps8

Down-regulated or lower (18):
Zfp385b, Gm4131, Grm8, Runx1t1, Scn2b, Tmsb10, Elavl4, Agbl4, Slc24a2, Scn1b, Sorbs1, Cend1, Stx1b, Hcn1, Efr3a, Peg3, Slc38a1, Pde4a
